Phenotype: normal growth on nitrite
Species: Schizosaccharomyces pombe
Database: PomBase single-locus phenotype annotations
Description: A phenotype in which vegetative cell population growth is normal (i.e. indistinguishable from wild type) in a medium containing nitrite ions.
Identifier: FYPO:0003273
Synonyms: normal cell population growth in presence of nitrite; normal cell population growth on nitrite; normal cell population growth on nitrite ion; normal growth on nitrite ions; normal vegetative cell population growth on nitrite
Parent terms: is a normal vegetative cell population growth

Genes whose perturbation gives this phenotype (2):
- mxr1 (peptide methionine sulfoxide reductase): mxr1delta (deletion, cell growth assay) PMID:24118096
- mxr2 (peptide-methionine (R)-S-oxide reductase Mxr2): mxr2delta (deletion, cell growth assay) PMID:24118096
